microRNA set: defense response to virus (GO:0051607)
Species: Mus musculus
Database: miEAA, GO Annotations indirect mature

microRNAs (242):
mmu-miR-181a-5p, mmu-miR-876-5p, mmu-miR-497a-5p, mmu-miR-302d-3p, mmu-miR-363-5p, mmu-miR-204-5p, mmu-miR-9-5p, mmu-miR-188-3p, mmu-miR-466o-3p, mmu-miR-1943-5p, mmu-miR-210-3p, mmu-miR-450b-3p, mmu-miR-150-5p, mmu-miR-466d-3p, mmu-miR-871-5p, mmu-miR-3471, mmu-miR-697, mmu-miR-155-5p, mmu-miR-3087-3p, mmu-miR-486b-5p, mmu-miR-335-3p, mmu-miR-202-3p, mmu-miR-511-3p, mmu-miR-129-2-3p, mmu-let-7b-5p,
mmu-miR-298-5p, mmu-miR-504-5p, mmu-miR-125b-5p, mmu-miR-425-5p, mmu-miR-758-3p, mmu-miR-193b-3p, mmu-miR-3079-5p, mmu-miR-290a-5p, mmu-miR-568, mmu-miR-297c-5p, mmu-miR-17-5p, mmu-miR-759, mmu-miR-3110-5p, mmu-miR-706, mmu-miR-467g, mmu-miR-139-5p, mmu-miR-125a-5p, mmu-miR-203-3p, mmu-miR-3068-5p, mmu-miR-741-3p, mmu-miR-1187, mmu-miR-466m-3p, mmu-miR-19b-3p, mmu-miR-882, mmu-miR-340-5p,
mmu-miR-3075-5p, mmu-miR-669n, mmu-miR-1199-5p, mmu-miR-3057-3p, mmu-miR-297a-5p, mmu-miR-136-5p, mmu-miR-295-3p, mmu-miR-883a-3p, mmu-miR-3058-5p, mmu-miR-695, mmu-miR-3070-3p, mmu-miR-195a-5p, mmu-miR-1930-5p, mmu-miR-376c-3p, mmu-miR-466d-5p, mmu-miR-350-3p, mmu-miR-1970, mmu-miR-466e-3p, mmu-miR-146b-5p, mmu-miR-301b-3p, mmu-let-7a-5p, mmu-miR-1904, mmu-miR-669b-5p, mmu-miR-742-3p, mmu-miR-377-3p,
mmu-miR-10b-5p, mmu-miR-25-3p, mmu-miR-5135, mmu-miR-669m-3p, mmu-miR-486a-5p, mmu-miR-686, mmu-miR-5127, mmu-miR-294-3p, mmu-miR-351-5p, mmu-miR-466f-3p, mmu-miR-694, mmu-miR-669f-3p, mmu-miR-124-5p, mmu-miR-3104-5p, mmu-miR-3070-2-3p, mmu-miR-98-5p, mmu-miR-105, mmu-miR-546, mmu-miR-1964-5p, mmu-miR-362-5p, mmu-miR-363-3p, mmu-miR-30e-5p, mmu-miR-362-3p, mmu-miR-3097-3p, mmu-miR-128-3p,
mmu-miR-338-5p, mmu-miR-380-5p, mmu-miR-181b-5p, mmu-miR-221-3p, mmu-miR-3082-3p, mmu-miR-342-3p, mmu-miR-466g, mmu-let-7g-5p, mmu-miR-23a-3p, mmu-miR-3066-5p, mmu-miR-743b-3p, mmu-miR-3071-5p, mmu-miR-27a-3p, mmu-miR-15a-5p, mmu-miR-130a-3p, mmu-miR-1954, mmu-miR-487b-3p, mmu-miR-3105-3p, mmu-miR-292a-3p, mmu-miR-5098, mmu-miR-7a-5p, mmu-miR-665-3p, mmu-miR-539-5p, mmu-miR-3474, mmu-miR-210-5p,
mmu-miR-5119, mmu-miR-292a-5p, mmu-miR-124-3p, mmu-miR-146a-5p, mmu-miR-374c-5p, mmu-miR-190a-5p, mmu-miR-466a-3p, mmu-miR-3572-3p, mmu-miR-1896, mmu-miR-703, mmu-miR-186-5p, mmu-miR-129-1-3p, mmu-miR-10a-5p, mmu-miR-467a-5p, mmu-miR-574-5p, mmu-miR-592-5p, mmu-miR-5125, mmu-miR-335-5p, mmu-miR-3086-3p, mmu-miR-1894-5p, mmu-miR-5101, mmu-miR-130b-3p, mmu-miR-3473c, mmu-miR-1194, mmu-miR-3098-3p,
mmu-miR-26a-5p, mmu-miR-429-3p, mmu-miR-3059-5p, mmu-miR-34b-5p, mmu-miR-1953, mmu-miR-302a-3p, mmu-let-7f-5p, mmu-miR-297b-5p, mmu-miR-3083-5p, mmu-miR-743a-3p, mmu-miR-5116, mmu-miR-343, mmu-miR-5113, mmu-miR-466q, mmu-miR-541-5p, mmu-miR-328-3p, mmu-miR-466k, mmu-miR-329-3p, mmu-miR-380-3p, mmu-miR-5126, mmu-miR-466p-5p, mmu-miR-466f-5p, mmu-miR-194-5p, mmu-miR-3102-3p, mmu-miR-339-5p,
mmu-miR-883b-3p, mmu-miR-503-5p, mmu-let-7i-5p, mmu-miR-129-5p, mmu-miR-3064-5p, mmu-miR-3085-3p, mmu-miR-466e-5p, mmu-miR-140-5p, mmu-miR-223-3p, mmu-miR-367-3p, mmu-miR-1931, mmu-miR-410-5p, mmu-miR-466i-5p, mmu-miR-466l-3p, mmu-miR-31-5p, mmu-miR-1b-5p, mmu-miR-34a-5p, mmu-miR-804, mmu-miR-3100-5p, mmu-miR-149-5p, mmu-miR-693-3p, mmu-miR-24-3p, mmu-miR-297b-3p, mmu-miR-134-5p, mmu-miR-1195,
mmu-miR-451a, mmu-miR-369-5p, mmu-miR-185-5p, mmu-miR-302b-3p, mmu-let-7c-5p, mmu-miR-290a-3p, mmu-miR-466h-3p, mmu-miR-1198-5p, mmu-miR-1961, mmu-miR-449a-5p, mmu-miR-873a-5p, mmu-miR-193a-3p, mmu-miR-301a-3p, mmu-miR-29a-3p, mmu-miR-717, mmu-miR-466l-5p, mmu-miR-142a-3p, mmu-let-7d-5p, mmu-miR-875-5p, mmu-miR-331-3p, mmu-miR-3473b, mmu-miR-92b-3p, mmu-miR-3473a, mmu-miR-467f, mmu-miR-3089-5p,
mmu-miR-92a-3p, mmu-miR-3082-5p, mmu-miR-760-5p, mmu-miR-466i-3p, mmu-miR-20a-5p, mmu-miR-489-3p, mmu-miR-466n-3p, mmu-miR-466a-5p, mmu-miR-709, mmu-let-7e-5p, mmu-miR-30b-5p, mmu-miR-32-5p, mmu-miR-324-3p, mmu-miR-16-5p, mmu-miR-3065-5p, mmu-miR-5114, mmu-miR-291a-3p
